PRDM8 (PR/SET domain 8)
Homo sapiens, ChEA3 tissue library, urinary

Content: genes co-expressed with the factor in samples of this tissue

Co-expressed genes (300):
RBM24 FMN2 NKX6-3 OXTR RP11-201K10.3 PNMA5 MKX AXL HYAL3 SLC25A24P2 AC016708.2 ARHGEF2 LY6K MOK UNC93B5 FAM167A GAGE2A RNF182 RP5-961K14.1 RP11-125O5.2 SUMO1P3 NXF2B TDRKH CAP2 FOSL1
ESX1 RNASEH1P2 BRF2 INSYN2B AC012512.1 MED15P8 USP7 NEK2P4 RP4-613B23.5 SF3B4 RP5-874C20.8 TTLL11 AC008268.2 WNT5B LNP1 CDKN2C LMNA DAQB-143M3.10 GAGE12J ZNF324B UAP1 ATP5F1AP2 CLEC2L RP11-543P15.1 RPL10P15
FGF5 FHP1 RP4-575N6.2 SLCO1B7 RP11-433A19.2 C5orf58 SAP130 ANKRD34A FBLN2 IQGAP3 UNC93B2 LIN37 C17orf67 PPP1R26P4 AD000671.6 AC007967.2 HES7 TUBB6 PHF19 AC006011.4 RP11-265D19.8 GPAT2 ZNF628 ELOCP5 NF1P8
RCC2P2 MTND2P16 PEX14 RP11-31A23.1 RP11-483E23.5 TSPY17P PMS2P7 IGHD2OR15-2A IGHD2OR15-2B RP11-76E16.2 BPIFA3 RP11-475F14.1 PITX2 RBM14-RBM4 HOXD12 RSU1P1 RP11-66N5.2 TRBV22OR9-2 AC005559.3 PFN4 CKAP2L SNRPEP6 UBAP2 RP11-584P21.4 HPGDS
RP11-475E11.9 RWDD4P2 OR4A48P RPS3AP41 TPMTP1 MAGEA1 TPM3 C19orf48P RP11-262M14.2 HMGA1P1 RFPL4AP1 RP11-257K9.8 PRCC HSPE1P5 AC138035.3 IGLVIV-65 ZSWIM2 TYMS UBAP2L AFAP1 DIRC1 RP11-529A4.12 SPATS1 RP11-493E3.2 GNRHR2P1
RP11-342F17.2 OR52J2P LPAR1 REXO1L12P Z95114.7 RFESD C2orf69P3 AL022578.1 TUBB8B RP11-758H6.1 SNX3P1Y GXYLT1P2 SNRPGP2 WI2-2221J1.1 MYO16 PRUNE1P1 CTD-2554C21.1 RNF25 RPL12P39 NMNAT1P5 CH17-39B16.2 SMG5 IGHVIII-26-1 AC004066.2 RP11-428F18.2
RP11-540D14.8 PMS2P2 RP11-24P24.1 IGKV3-25 RP11-24M17.5 ABCB5 RP11-109L13.5 PMF1-BGLAP RP11-105L10.1 U91328.2 CTAG2 TSPY25P RP11-529A4.10 RP5-994D16.12 MED15P4 FGF6 RP11-284H12.1 RP11-443C10.3 COMMD1 RP4-808O4.2 SAXO1 IGHVIII-25-1 TP53TG3E RP11-507A3.1 RP11-373F14.1
PLPBP IGHVIII-5-2 IGKV3D-34 ATRIP USP12PX RP11-388K12.3 VENTXP5 PIEZO1P1 AC243734.1 RP11-49P4.7 TMC5 COX6CP8 RIN3 RBM22P7 LA16C-306E5.1 RP11-390C19.1 RFLNA RP11-159J3.1 IGHV3-50 HDGF RP11-248C1.4 CTD-2533K21.2 RP11-586K12.7 RPS29P28 ELOCP10
ELOCP34 TCF3P1 AC007322.5 TSPY18P TSPY19P RP11-598G2.1 RP11-29A2.1 ODAD2P1 RP11-119H12.5 RP1-197O17.3 RP11-1437A8.2 RP11-366N18.5 AC005042.1 AC006499.9 AC008622.1 AC008641.1 AC010518.3 AC011380.1 AC012363.1 AC015818.6 AC016734.1 AC018902.1 AC022210.1 AC026449.1 AC055866.1
AC069499.1 AC073130.2 AC087499.8 AC096649.1 AC104581.1 AC105009.1 AC126407.1 AL135842.1 AL138751.1 AL158839.1 AL162426.1 AL356135.1 AP001888.1 CH17-184J24.2 CH17-184J24.3 CH17-184J24.4 CH17-220P3.1 CH17-220P3.2 CH17-220P3.3 CR759815.1 CR847794.1 CT476828.1 CT476828.10 CT476828.12 CT476828.13
CT476828.14 CT476828.16 CT476828.17 CT476828.18 CT476828.19 CT476828.2 CT476828.23 CT476828.24 CT476828.25 CT476828.3 CT476828.4 CT476828.6 CT476828.9 CTD-3216D2.4 DASS-397D15.4 GU182339.6 GU182354.3 GU182358.3 IGHD1-1 IGHD1-14 IGHD1-20 IGHD1-26 IGHD1-7 IGHD1OR15-1A IGHD1OR15-1B
IGHD2-21 IGHD2-8 IGHD4-11 IGHD4-17 IGHD4-23 IGHD4-4 IGHD4OR15-4A IGHD4OR15-4B IGHD5-12 IGHD5-18 IGHD5-24 IGHD5-5 IGHD5OR15-5A IGHD5OR15-5B IGHD6-13 IGHD6-19 IGHD6-25 IGHD6-6 IGHD7-27 IGHV1OR16-2 IGHVIII-22-2 NMTRS-TGA3-1 OFD1P13Y RP1-66C13.2 RP11-144A16.5
